Organism: Homo sapiens
Source: DGIdb

Targets (8):
- AXL (AXL receptor tyrosine kinase): TTD
- FLT1 (fms related receptor tyrosine kinase 1): inhibitor; ChEMBL, MyCancerGenome, TALC, TdgClinicalTrial
- FLT4 (fms related receptor tyrosine kinase 4): inhibitor; ChEMBL, MyCancerGenome, TALC, TdgClinicalTrial
- KDR (kinase insert domain receptor): inhibitor; ChEMBL, GuideToPharmacology, MyCancerGenome, TALC, TdgClinicalTrial
- MAP3K20 (mitogen-activated protein kinase kinase kinase 20): TTD
- MET (MET proto-oncogene, receptor tyrosine kinase): inhibitor; CancerCommons, ChEMBL, GuideToPharmacology, MyCancerGenome, TALC, TdgClinicalTrial
- MST1R (macrophage stimulating 1 receptor): inhibitor; ChEMBL, TALC, TdgClinicalTrial
- TEK (TEK receptor tyrosine kinase): inhibitor; ChEMBL, TALC, TdgClinicalTrial

Compound: GLESATINIB
